Organism: Homo sapiens
Source: Rat Genome Database disease ontology annotations
Evidence codes: IAGP association of genotype and phenotype; ISS sequence or structural similarity

Genes annotated directly (1):
- TBC1D20 (TBC1 domain family member 20): IAGP from ClinVar; IAGP from OMIM; IAGP from ClinVar PMID:25741868; 2 more

Disease: Warburg micro syndrome 4
A Warburg micro syndrome that has material basis in autosomal recessive inheritance of homozygous or compound heterozygous mutation in the TBC1D20 gene on chromosome 20p13.
Identifier: DOID:0110719
Synonyms: micro syndrome 4; WARBM4
Parent terms: is a Warburg micro syndrome
